fatty-acyl-CoA binding
Arabidopsis thaliana, Gene Ontology annotations

Binding to a fatty-acyl-CoA, any derivative of coenzyme A in which the sulfhydryl group is in thiolester linkage with a fatty acyl group.

Identifier: GO:0000062
Synonyms: fatty-acyl-coenzyme A binding
Parent terms: is a acyl-CoA binding; is a fatty acid derivative binding
Aspect: molecular function
Evidence codes: IBA biological aspect of ancestor; IDA direct assay; IEA electronic annotation

Genes annotated directly (6):
- ACBP1 (acyl-CoA binding protein 1): enables, IDA PMID:9862500; IEA; IBA
- ACBP2 (acyl-CoA binding protein 2): enables, IDA PMID:15604682; IEA; IBA
- ACBP3 (acyl-CoA-binding domain 3): enables, IDA PMID:16231156; IDA PMID:25284079; IEA; IBA
- ACBP4 (acyl-CoA binding protein 4): enables, IDA PMID:15604682; IEA; IBA
- ACBP5 (acyl-CoA binding protein 5): enables, IDA PMID:15604682; IEA; IBA
- ACBP6 (acyl-CoA-binding protein 6): enables, IDA PMID:8660683; IEA; IBA
